GO term: very-low-density lipoprotein particle remodeling
Species: Macaca mulatta
Database: Gene Ontology annotations
Description: The acquisition, loss or modification of a protein or lipid within a very-low-density lipoprotein particle, including the hydrolysis of triglyceride by hepatic lipase or lipoprotein lipase and the subsequent loss of free fatty acid.
Identifier: GO:0034372
Synonyms: VDL remodeling; VDL remodelling; very-low-density lipoprotein particle remodelling
Parent terms: is a triglyceride-rich lipoprotein particle remodeling
Aspect: biological process
Evidence codes: IBA biological aspect of ancestor; IEA electronic annotation

Genes annotated directly (2):
- CETP (cholesteryl ester transfer protein): involved in, IBA; IEA
- LPL (lipoprotein lipase): involved in, IEA; IBA

Genes annotated directly: involved in, IEA (5):
APOA4, APOE, APOH, LCAT, LIPC
